# negative regulation of smooth muscle cell chemotaxis

Organism: Macaca mulatta
Source: Gene Ontology annotations
Aspect: biological process
Evidence codes: IEA electronic annotation

Any process that stops, prevents, or reduces the frequency, rate, or extent of smooth muscle cell chemotaxis.

Genes annotated directly (3):
- AIF1 (allograft inflammatory factor 1): involved in, IEA
- CORO1B (coronin 1B): involved in, IEA
- SLIT2 (slit guidance ligand 2): involved in, IEA

Identifier: GO:0071672
Synonyms: down regulation of smooth muscle cell chemotaxis; down-regulation of smooth muscle cell chemotaxis; downregulation of smooth muscle cell chemotaxis
Parent terms: is a negative regulation of smooth muscle cell migration; is a negative regulation of chemotaxis; is a regulation of smooth muscle cell chemotaxis
Regulates: negatively regulates smooth muscle cell chemotaxis
